positive regulation of protein import into nucleus, translocation
Homo sapiens, Harmonizome dataset GO Biological Process Annotations

Any process that activates or increases the vectorial transfer of a protein from the cytoplasm into the nucleus, across the nuclear membrane. (Gene Ontology, GO_0033160)

Link: http://amigo.geneontology.org/amigo/term/GO:0033160
Set type: biological process
Association: gene-biological process associations from curated gene annotations
Measurement: association by literature curation

Genes (10):
CDK1, HSP90AB1, IGF1, IL6, JAK2, MAVS, MED1, STING1, TNFRSF1A, UBR5
